microRNA set: ApoE and miR-146 in inflammation and atherosclerosis
Species: Mus musculus
Database: miEAA, miRPathDB WikiPathways mature

microRNAs (3):
- mmu-miR-126a-3p
- mmu-miR-146a-3p
- mmu-miR-146a-5p
